mitotic spindle astral microtubule
Sus scrofa, Gene Ontology annotations

Any of the mitotic spindle microtubules that radiate in all directions from the spindle poles and are thought to contribute to the forces that separate the poles and position them in relation to the rest of the cell.

Identifier: GO:0061673
Parent terms: is a astral microtubule; part of mitotic spindle
Child terms with annotated genes: mitotic spindle astral microtubule end (2)
Aspect: cellular component
Evidence codes: IBA biological aspect of ancestor; IEA electronic annotation

Genes annotated directly (4):
- NUMA1 (nuclear mitotic apparatus protein 1): located in, IEA
- KIF18A (kinesin family member 18A): is active in, IBA
- KIF18B (kinesin family member 18B): is active in, IBA
- CCSAP (centriole, cilia and spindle associated protein): located in, IEA

Further genes annotated to more specific terms (2):
- MISP (mitotic spindle positioning)
- MAPRE3 (microtubule associated protein RP/EB family member 3)
